# L33_PANCREAS

Organism: Homo sapiens
Source: Harmonizome dataset CCLE Cell Line Proteomics
Set type: cell line
Association: gene-cell line associations by differential expression of genes across cell lines
Measurement: protein expression by mass spectrometry

Adenosquamous Carcinoma of the Pancreas cell line (Cancer Cell Line Encyclopedia)

Genes (324):
GOLT1B, PFDN4, HCLS1, TENT4A, ITGBL1, SLC39A6, BHLHE40, AACS, PACSIN1, VRK2, STX12, TIGAR, RRP36, GALNT11, KLC4, IER3IP1, PROSER2, NT5C, MAPK8IP3, CD70, TBCB, GMFG, CD33, VPS37C, USP13,
ADIPOR1, MTRR, LMCD1, SNTA1, RPUSD3, FOXO1, OXLD1, MID1IP1, CHMP2A, COX4I1, BCAT1, EXT1, CPPED1, AVL9, POLR2M, SPAG7, PSMB10, TAF3, OIP5, OSBPL6, SUV39H1, ARFIP2, LZTFL1, MANBAL, SNRPD1,
CNN3, GAS6, RBSN, DDIT3, RPS13, ATP2B4, ADAR, PI4KB, ALG8, NT5C2, RRAGC, EEF1D, ATAD3B, ARL8B, MCM4, ZFAND2B, CASP4, BCAS3, DUSP3, SLC38A5, CRK, POM121C, ENPP1, GPD1L, SMYD3,
HNRNPL, SLC25A16, ISOC2, LRPPRC, CDK2, GNG7, H2BC1, LHPP, VPS33A, COLGALT1, THBD, GDPD1, AGO2, BECN1, DTD1, VAV2, TICAM1, RABGGTB, HTATSF1, TRAFD1, RNF166, HYOU1, ITGB3, RBMXL2, CRYBG3,
PI4KA, METTL26, NUP58, TUFM, PGPEP1, KIN, DNAJB11, PHF8, INTS1, ITGA6, TSEN15, PDS5B, CD109, GLO1, MALT1, NDUFAF7, FAM193B, RRP15, UBE2H, PUF60, RHEBP1, GNG4, MED7, RSU1, PABIR2,
PSMC2, NDC80, PPP1R16A, DDX4, CAMK1, GPRASP2, SLC25A35, MCU, DICER1, PLAAT3, POLR3K, FLNA, MSANTD4, FTSJ1, ANKS1A, USP47, HNRNPLL, PRADC1, CSTF1, FGD6, FRMD4A, SLC9A8, CDK13, SHTN1, HLA-B,
BTAF1, MND1, NCKAP5L, SCRN1, LACTB, POLR3GL, TP53RK, WDR45B, ACTN4, CTSV, NNT, NOP14, BLOC1S2, CCDC47, WDR43, AFG3L2, SLC30A9, NES, LIMD2, ATP6V1E1, ADSL, PRPS1, AKR7A3, CARS2, KRT1,
UAP1, OTUB1, CPSF3, PCLAF, ATRX, LANCL1, ARPC1A, TRMT2A, EZH1, HMGA1, PPP2R1B, TP53BP1, TK1, CCNYL1, HDGFL2, SCP2, FBXO22, ZFYVE16, EPHA7, RRP1B, TAOK3, COPB2, RNF113A, LDAF1, CMBL,
PPP2R3C, GLTP, NEK7, PPCDC, UBA3, C5orf22, CPNE7, LIMK1, PDCD11, RPL36AL, UBE2G1, RIPK2, MARCHF6, CRYBG2, MTMR10, ATP8B1, NOMO2, EME1, FRYL, PRMT6, TMEM208, PBDC1, FASTKD3, RUFY1, IFI35,
MSRB3, NDUFV3, ZNF608, PIAS1, PPFIBP1, F8A1, TAF1B, RPL10A, CLASP1, VGF, AP1AR, ILF2, RBM34, PPIA, CUL1, CDC34, RETREG3, PBRM1, CSTF2T, KHDC4, TASOR, VTA1, RAB3GAP1, CENPM, CHMP2B,
PEX19, GALNT2, ADPRS, HPS6, PWWP2B, NOP16, MOB1B, UFL1, COG8, TSG101, MPC2, GMDS, NAA20, TMCC1, STMN2, LSM14A, SERPINB8, WDR82, FBXW11, MRPL27, SKI, MAGI3, CD276, PRR15, RAB19,
OSGEPL1, ASB9, CAV2, BDH2, AFG2B, GCN1, PRKCSH, DHX36, SRSF4, ELP1, HNRNPH3, NCAM1, HK1, FDPS, ZBED3, LZTR1, PSMB3, RAB10, CTDP1, RDH10, EFCAB7, PEPD, MSTO1, CAND1, CDH6,
MTMR1, TNS3, MACROD1, PIP4P2, PDPK1, ALMS1, TRADD, NUP62, SRF, PICALM, RAP1GDS1, MLST8, ZBTB10, CDCA7, LPGAT1, TTC9C, SMARCC1, PRDX4, EIF2AK4, FAM174A, LYZ, MICAL2, PTGR2, TBCC

Link: https://depmap.org/portal/cell_line/L33_PANCREAS
